Organism: Homo sapiens
Source: CellMarker 2.0
Tissue: Esophagus
Condition: normal

Marker genes (2):
- TFF3 (trefoil factor 3): experiment (PMID 31892341)
- MUC5B (mucin 5B, oligomeric mucus/gel-forming): experiment (PMID 31892341)

Cell type: Gland cell, Esophagus
Papers: scRNA-seq assessment of the human lung, spleen, and esophagus tissue stability after cold preservation. Genome biology 2020 (PMID 31892341)
